microRNA set: positive regulation of fibroblast migration (GO:0010763)
Species: Homo sapiens
Database: miEAA, GO Annotations mature

microRNAs (1):
hsa-miR-145-5p
